Gene set: hsa-miR-4418
Species: Homo sapiens
Database: Harmonizome dataset TargetScan Predicted Conserved microRNA Targets
Link: http://www.targetscan.org/cgi-bin/targetscan/vert_70/targetscan.cgi?mirg=hsa-miR-4418
Set type: microRNA
Association: target gene-microRNA associations predicted using conserved miRNA seed sequences
Measurement: association by computational motif search

Genes (377):
SHROOM1 RHOT1 CSMD2 COL6A6 GID8 SRSF11 SNX27 IPO8 MBNL1 GOLGA1 CCSER2 GMFB ANKRD50 ELOC NLGN1 GPM6B ESRP1 BMPER EEF2K C17orf75 IGF1R FOXP1 ZFHX2 EIF1B SRSF4
BTG1 SLC2A10 EIF5B DCLK1 KIF5C SYNRG SRSF10 FIGN WDR20 HCCS RAP2C SINHCAF MTHFD2 SLC1A1 GALC PTPN11 FAM168B AFF3 RPGRIP1L AGFG1 KDM4A NRIP1 ZFAND3 TET1 BLTP2
ASB8 WDFY1 MPC1L KIAA0232 TDG LDB3 IQSEC2 ZFHX4 PSTPIP2 CXCR1 G3BP2 EHD3 NFIB VIM TAB2 COG5 DPYSL2 SCAF8 GLS2 CDC14B GALNT7 YWHAG XK TRIM39 SERTAD2
SPAST GTF2H1 GPR85 E2F7 NFAT5 ATP1B2 ALS2 RIT1 DNAAF9 LCOR DCLRE1B JARID2 KHDC4 SORBS1 RPL22 ADARB2 CLCN5 GEMIN5 OPRK1 KANSL1 RAB6A SYNCRIP ZSWIM6 SLC12A8 ST13
RNMT AP3M1 ARF3 CEP85L CLU DDX5 RASAL2 SLC6A17 OSBPL8 PEA15 MN1 HMGA2 TMEM109 PAX3 COL4A5 FIGNL2 PGRMC1 SLC30A4 SCN2A ELL RBMS3 HNRNPUL1 ABCC1 TENM1 G6PC1
GPR155 RALGAPB PKP2 AHNAK VPS26B HSPA9 TMX4 DENND6A SCRN1 VAT1L TENT4A ANLN CAMTA1 TNPO1 WAPL MKLN1 SH3BP4 VGLL4 MDGA1 AR SGTB LRRTM3 SHE AEBP2 PLEKHM1
COPS2 MEIS1 PRR14L EPB41 LETMD1 DNAJA1 RIC8B GPM6A SPATS2 PPIA ATP8A2 BMPR2 UHMK1 ATP9A ADAR EHMT1 PSIP1 WASF3 USP27X SEPTIN11 NAB2 ANK1 SSH1 ASXL3 FBXW11
CSNK1G1 PDCD6IP LMO7 NDN MACF1 FNBP1 GUCY2D SPOPL EPB41L5 RREB1 DKK1 SPRED2 MARCKS USP15 TMEM178A SH3BGRL2 MTCP1 MAP9 TMEM68 UNC5C DOCK3 DNAJC3 DCC RBFOX1 ZC3HAV1
TFDP2 PKP1 NUP62CL SHISA5 SLC6A6 SHISA9 IMPDH1 FOXG1 USH1G CHSY1 RABL3 SIN3A SEMA3A CORO1C YME1L1 TM9SF3 CILK1 CALD1 NF1 LTK PANK3 MGAT4A SYVN1 CHMP7 CHST11
USF3 BCL11A YWHAB CCNYL1 PTP4A1 PLXNA2 RAB14 CDH6 YTHDC1 ATP1B1 MIER3 HACD3 DNAJC5 PICALM BTRC TTC28 SENP7 FHL1 ACTR1A RILPL1 CLCF1 RAD23B STRIP1 RBSN ZIC1
SLC15A2 HNF1B EIF4E3 RASGRF1 MAML1 CIT YY1 PPM1F PARVA NIPBL PHF13 UBE2W USP9X KPNA4 RC3H1 ZBTB38 DOCK4 PPP1CB PPM1D WIPF3 NAA15 RTF1 RUNX1T1 BCL2L11 MARCHF1
ZFAND5 SLC30A7 CTDSPL KCMF1 ZNF687 USP7 TCF12 TAOK1 SCN9A CADPS2 CAMK2D METTL8 PHF21A SIK1 RSBN1 ABCG8 SORT1 SETD5 FOXM1 PARD3B DRD2 TTBK1 CDS2 DACH1 PDE7A
SASH1 RAB11A CENPBD1P RTL10 ATXN1 TNRC6B FAM219B WNK3 CX3CL1 GATC CTNND1 ARHGEF9 LRRC4 STX1A ZBTB46 C11orf87 TARDBP GREM2 RANBP2 CHM KLHL18 RORA ACIN1 RAB3IP IDE
ARID1A ARFGEF2 ATXN7 SLC23A2 RAB11FIP5 USP38 ELAVL2 WDTC1 ANKH PCARE SLC4A4 DLGAP2 WDR82 NPAS3 PRKCA ATAD2B ARHGAP5 TSC1 ARID2 SEPSECS UBL3 ENAH CAPN6 SOCS7 LIN54
BCL11B KMT2D MBNL3 QKI CBX5 PURB SMAD2 SH3PXD2A PTPN14 KLF12 CREBZF CCM2L RAB5B PALM2AKAP2 ATXN1L VWA1 TRPS1 AAK1 PRRC2B RUNX1 BACH2 TBC1D30 SH3PXD2B VPS53 EIF4EBP2
NFASC SLC7A6
